# PD224694

Organism: Homo sapiens
Source: Probes & Drugs

Targets (4):
- ADORA1 (adenosine A1 receptor): covalent; biochemical pActivity 8.8
- ADORA2A (adenosine A2a receptor): biochemical pActivity 7.15
- ADORA2B (adenosine A2b receptor): biochemical pActivity 7.45
- ADORA3 (adenosine A3 receptor): biochemical pActivity 7.36
